Organism: Homo sapiens
Source: MSigDB 2026.2.Hs, GO biological process

Members (12):
DYRK1A, SNCA, CLIP3, TBCD, ARHGEF7, INPP5J, TUBB4A, CDH5, EML2, MAP2, MAPRE1, STMN2

Gene set: GOBP_NEGATIVE_REGULATION_OF_MICROTUBULE_POLYMERIZATION
negative regulation of microtubule polymerization
Exact source: GO:0031115
